# Postsynaptic Neuron Activation

Organism: Homo sapiens
Source: Enrichr library Elsevier Pathway Collection
Set type: genes taking part in a curated pathway
Resource: http://www.transgene.ru/disease-pathways/

Genes (28):
- GRIK3 (glutamate ionotropic receptor kainate type subunit 3)
- GRIA2 (glutamate ionotropic receptor AMPA type subunit 2)
- NOS1AP (nitric oxide synthase 1 adaptor protein)
- PLA2G4A (phospholipase A2 group IVA)
- PDPK1 (3-phosphoinositide dependent protein kinase 1)
- NOS2 (nitric oxide synthase 2)
- CALCA (calcitonin related polypeptide alpha)
- RASD1 (ras related dexamethasone induced 1)
- NFKBIA (NFKB inhibitor alpha)
- CAMK4 (calcium/calmodulin dependent protein kinase IV)
- CREB1 (cAMP responsive element binding protein 1)
- NTRK2 (neurotrophic receptor tyrosine kinase 2)
- AKT1 (AKT serine/threonine kinase 1)
- MAPK1 (mitogen-activated protein kinase 1)
- NOS1 (nitric oxide synthase 1)
- KCNMA1 (potassium calcium-activated channel subfamily M alpha 1)
- GRIA4 (glutamate ionotropic receptor AMPA type subunit 4)
- CAMK2A (calcium/calmodulin dependent protein kinase II alpha)
- ITPR1 (inositol 1,4,5-trisphosphate receptor type 1)
- CASK (calcium/calmodulin dependent serine protein kinase)
- PRKCG (protein kinase C gamma)
- TRPV1 (transient receptor potential cation channel subfamily V member 1)
- BDNF (brain derived neurotrophic factor)
- GRIA1 (glutamate ionotropic receptor AMPA type subunit 1)
- PTGS2 (prostaglandin-endoperoxide synthase 2)
- DLG4 (discs large MAGUK scaffold protein 4)
- PLCG1 (phospholipase C gamma 1)
- PRKD1 (protein kinase D1)
